Organism: Saccharomyces cerevisiae S288C
Source: Alliance of Genome Resources disease annotations
Evidence codes: IEA electronic annotation

Associated genes (1):
- TRM9 (tRNA (carboxymethyluridine(34)-5-O)-methyltransferase): implicated via orthology, IEA based on ALKBH8 (Hsa)

Disease: autosomal recessive intellectual developmental disorder 71
An autosomal recessive intellectual developmental disorder that has material basis in homozygous mutation in the ALKBH8 gene on chromosome 11q22.
Identifier: DOID:0081232
Synonyms: ALKBH8-RELATED CONDITION; autosomal recessive mental retardation 71; MRT71
Parent terms: is a autosomal recessive intellectual developmental disorder
